mRNA 5'-diphosphatase activity
Xenopus laevis, Gene Ontology annotations

Catalysis of the removal of a 5' terminal diphosphate from the 5'-triphosphate end of an mRNA, leaving a 5'-monophosphate end.

Identifier: GO:0034353
Parent terms: is a polynucleotide 5'-phosphatase activity; is a pyrophosphatase activity; is a catalytic activity, acting on RNA
Aspect: molecular function
Evidence codes: ISS sequence or structural similarity

Genes annotated directly (1):
- dxo.L (decapping exoribonuclease L homeolog): enables, ISS
